# 491 min post first-cleavage Ce

Organism: Caenorhabditis elegans
Source: WormBase development annotations

The time period encompassing the 491st minute post first cleavage at 20 Centigrade with respect to Sulston's lineage tree.

Genes expressed at this stage: WBPaper00040986 (56):
- alr-1 (Homeobox ARX homolog alr-1)
- ama-1 (DNA-directed RNA polymerase II subunit RPB1)
- attf-4 (AT hook-containing protein attf-4)
- C25D7.10 (TPT domain-containing protein)
- C50F7.5 (Basic proline-rich protein)
- cdc-5L (Cell division cycle 5-like protein)
- ceh-16 (Homeobox protein engrailed-like ceh-16)
- ceh-21 (Homeobox protein ceh-21)
- ceh-41 (Homeobox domain-containing protein)
- ceh-43 (Homeobox domain-containing protein;Homeobox protein ceh-43)
- ceh-6 (Homeobox protein ceh-6)
- cep-1 (Transcription factor cep-1)
- cnd-1 (Neurogenic differentiation factor 1)
- dhhc-10 (Palmitoyltransferase)
- die-1 (C2H2-type domain-containing protein)
- dsl-1 (Delta-like protein dsl-1)
- egl-27 (Egg-laying defective protein 27;GATA-type domain-containing protein)
- egl-5 (Homeobox protein egl-5)
- elt-1 (GATA-type domain-containing protein;Transcription factor elt-1)
- elt-6 (Transcription factor elt-6)
- eor-1 (C2H2-type domain-containing protein;Zinc finger protein)
- F21D5.9 (C2H2-type domain-containing protein)
- fkh-4 (Forkhead box protein fkh-4)
- gadr-1 (pseudo)
- ges-1 (Gut esterase 1)
- glp-1 (glp-1/Notch intracellular domain)
- lin-26 (Transcription factor lin-26)
- lin-39 (Homeobox protein lin-39)
- lsy-27 (Zinc finger protein lsy-27)
- mab-5 (Homeobox protein mab-5)
- madf-10 (MADF domain-containing protein)
- mnm-2 (Zinc finger protein mnm-2)
- moe-3 (CCCH-type zinc finger protein moe-3)
- myrf-2 (Myelin regulatory factor homolog 2, N-terminal)
- nfyb-1 (Nuclear transcription factor Y subunit nfyb-1)
- nhr-171 (Nuclear receptor domain-containing protein)
- nhr-23 (Nuclear hormone receptor family member nhr-23)
- nhr-25 (Nuclear hormone receptor family member nhr-25)
- nhr-49 (NR LBD domain-containing protein;Nuclear hormone receptor family member nhr-49)
- nhr-68 (NR LBD domain-containing protein;Nuclear hormone receptor family member nhr-68)
- nhr-69 (Nuclear hormone receptor family member nhr-69)
- pal-1 (Homeobox protein pal-1)
- pgp-3 (Multidrug resistance protein pgp-3)
- pha-4 (Defective pharyngeal development protein 4)
- R144.3 (C2H2-type domain-containing protein)
- rad-54.L2 (Helicase ARIP4;Helicase ATP-binding domain-containing protein)
- rbm-26 (C3H1-type domain-containing protein;RRM domain-containing protein)
- saeg-2 (Suppressor of activated egl-4 protein 2)
- sdz-28 (BTB domain-containing protein)
- sup-37 (C2H2-type domain-containing protein)
- swsn-7 (ARID domain-containing protein;SWI/SNF chromatin remodeling complex subunit swsn-7)
- tbx-8 (T-box transcription factor tbx-8)
- tps-2 (Alpha,alpha-trehalose-phosphate synthase;Trehalose-6-phosphate phosphatase C-terminal domain-containing protein)
- ttx-3 (LIM/homeobox protein ttx-3)
- unc-130 (Forkhead box protein unc-130)
- zip-8 (bZIP transcription factor 8)

Identifier: WBls:0000602
Parent terms: is a occurrent; is a C. elegans life stage occurring during 2-fold embryo; part of 2-fold embryo Ce
